negative regulation of ATP-dependent activity
Homo sapiens, Gene Ontology annotations

Any process that stops or reduces the rate of an ATP-dependent activity.

Identifier: GO:0032780
Synonyms: down regulation of ATPase activity; down-regulation of ATPase activity; downregulation of ATPase activity; negative regulation of adenosinetriphosphatase activity; negative regulation of ATPase activity
Parent terms: is a regulation of ATP-dependent activity; is a negative regulation of molecular function
Child terms with annotated genes: negative regulation of helicase activity (1); negative regulation of ATPase-coupled calcium transmembrane transporter activity (3)
Aspect: biological process
Evidence codes: IDA direct assay; IMP mutant phenotype; NAS non-traceable author statement; TAS traceable author statement

Genes annotated directly (8):
- OXA1L (OXA1L mitochondrial inner membrane insertase): involved in, IMP PMID:17936786
- PAM16 (presequence translocase associated motor 16): involved in, IDA PMID:19564938; IDA PMID:20053669
- TNNC1 (troponin C1, slow skeletal and cardiac type): involved in, NAS PMID:12840750
- TNNI3 (troponin I3, cardiac type): involved in, IMP PMID:10806205; IDA PMID:11735257; NAS PMID:12840750; IDA PMID:7957210
- TNNT2 (troponin T2, cardiac type): involved in, IDA PMID:10850966; IDA PMID:12093807; NAS PMID:12840750
- TSC1 (TSC complex subunit 1): involved in, IDA (has input HSP90AA1) PMID:29127155
- UBLCP1 (ubiquitin like domain containing CTD phosphatase 1): involved in, IDA PMID:28539385
- VCPKMT (valosin containing protein lysine methyltransferase): involved in, TAS

Complexes and other annotated entities (1):
- Cardiac Troponin complex: involved in, NAS PMID:12840750

Further genes annotated to more specific terms (4):
- TLR9 (toll like receptor 9)
- PLN (phospholamban)
- SLN (sarcolipin)
- TP53 (tumor protein p53)
